Dexmedetomidine
Homo sapiens, Harmonizome dataset CTD Gene-Chemical Interactions

Link: http://ctdbase.org/detail.go?type=chem&acc=D020927
Set type: chemical
Association: gene-chemical associations by manual literature curation
Measurement: association by literature curation

Genes (7):
ADRA2A BCL2 CASP3 CASP7 CASP8 CASP9 CYP1A2
